dendritic spine organization (GO:0097061)
Rattus norvegicus, miEAA, GO Annotations indirect mature

microRNAs (2):
rno-miR-132-3p, rno-miR-139-5p
